GO term: interleukin-23 receptor binding
Species: Homo sapiens
Database: Gene Ontology annotations
Description: Binding to an interleukin-23 receptor.
Identifier: GO:0045519
Parent terms: is a cytokine receptor binding
Aspect: molecular function
Evidence codes: IDA direct assay; IEA electronic annotation

Genes annotated directly (2):
- IL23A (interleukin 23 subunit alpha): contributes to, IDA PMID:11114383; IEA
- IL12B (interleukin 12B): contributes to, IDA PMID:11114383

Complexes and other annotated entities (1):
- Interleukin-23 complex: enables, IDA PMID:12023369
